Organism: Sus scrofa
Source: Gene Ontology annotations
Aspect: biological process
Evidence codes: IEA electronic annotation

Genes annotated directly (1):
- POR (cytochrome p450 oxidoreductase): involved in, IEA

GO term: organofluorine metabolic process
The chemical reactions and pathways involving organofluorine compounds, as carried out by individual cells.
Identifier: GO:0090346
Parent terms: is a organohalogen metabolic process
